Organism: Homo sapiens
Source: Enrichr library Rummagene kinases
Set type: gene sets mined from supplementary tables of open-access papers
Resource: https://rummagene.com/

Genes (22):
ABL2, ARAF, BRCA1, CDK6, CHD4, DDR2, ERBB4, FANCE, FANCI, FBXW7, FGFR4, GNAQ, IDH2, LYN, ROS1, SDHA, SDHD, SMAD4, SPTA1, TGFBR2, TSC2, WT1

Set: PMC6507321-ol-17-06-5425.nxml--RET RET
Study: PMC6507321
